# NB5

Organism: Homo sapiens
Source: Harmonizome dataset DepMap CRISPR Gene Dependency
Set type: cell line
Association: gene-cell line associations by sensitivity of cell line to gene knockdown
Measurement: relative cell proliferation

cell line derived from Neuroblastoma Metastasis (Cell Model Passports, SIDM00254)

Genes (691):
CD226, GALNT11, BPHL, CEP57L1, CLEC5A, FAM149A, GPR183, PDE6H, TEX2, BEND5, NPY5R, KLHL13, PBXIP1, MS4A1, DAB1, PLXDC2, REEP5, KLHL30, GBE1, EHD4, VAMP3, TRMT9B, CAV3, ZNF135, ELK1,
KRTAP23-1, BHLHE22, FZD7, CYREN, ALLC, FGA, ATG2B, CSNK1G3, PFN4, SCML4, TAL1, RBM24, NRAP, FOXB2, JRKL, PRDX3, POLI, RASA2, MYL9, CCDC83, SOFU1, PLA2G4F, HDAC2, LENEP, ZNF23,
GLT1D1, SPATA12, PLA2G4E, PHLDA2, BAIAP2L2, PARP12, DTNB, H1-6, RSPO2, CYP4F3, GYS2, ARL14EP, SPINK6, TCEAL3, EPHA10, SNCG, ASIC3, PTPRB, CARD16, ZNF10, CCER1, ACOD1, CMC4, CHRM5, FAN1,
STX12, DHRS2, TBC1D31, CDK5, TM4SF4, LGR6, PRKG1, ARHGAP26, MXRA5, ATAD2B, SHROOM2, MMAA, TIGD2, ANKRD18A, RNF38, PCP2, CTLA4, FAABTP, ARSL, NT5DC1, LHX9, ANKRD9, NUDT12, CCDC166, DGKI,
BRD3, C1orf115, MMAB, PILRB, APLN, RASGEF1C, MUC21, CCL8, CEP57, TEKTL1, CSF2, KCNJ10, RNASE7, DDO, CDON, SP4, BRINP3, NES, SYCE3, S100A1, ARFGAP1, TLR8, RNF19A, CEBPE, TNK2,
GPRC5A, EDF1, SH2D1B, ALPG, HADHB, YIPF1, LAMP1, VPS8, PLEKHS1, EGR1, CCT8L2, MBIP, CYP4A22, RNASE4, IQCF3, TOLLIP, OTUD7A, CCDC89, NKG7, ATP6V1C2, ARHGAP19, PAGE1, CPN1, PAX4, ASB15,
BTBD16, PTGR2, ACSM6, BEGAIN, IDO1, ANG, KLF11, SEMA3E, GARIN4, FCRL1, CH25H, GIMAP1, VKORC1, DOCK9, ARL9, TPD52L3, STXBP4, TNIP3, UVSSA, CALD1, EMC8, ECHDC2, DYNLT4, TRIML1, GRIN2A,
XAGE3, CHRNB4, AOC1, GRN, ATP6V0A4, MAN2C1, KLF15, NLRP5, LIM2, RBP4, DHRS13, PARK7, LATS2, ATXN1, ECHS1, ODF4, MDH1B, ZC3H4, FOXJ3, WWC1, PTTG2, MYZAP, RAP2A, CDCA2, ERVFRD-1,
PPM1H, SULT1A2, AKR1D1, SCN9A, SMIM29, MAT2B, GPR18, RAB2A, NHEJ1, ISL1, AGTPBP1, CLCN2, REG1B, ZNF707, CANT1, EPHB3, DOC2A, HNRNPH2, ZNF596, TMEM184C, XAF1, NCMAP, STRADB, ALDH6A1, KCND3,
MKS1, TGFBRAP1, VWA3B, MCM9, OSBPL9, RASA3, CDKN2C, NONO, IFNA5, EFHD2, ASPHD2, EPS15, TCTN1, DIO2, PRM1, TMEM106A, CRTAP, CLEC4D, NAA60, KIFC2, GALNTL5, ERCC6L, RHOC, EOGT, DNAJB14,
TEKT4, ITK, TNIP1, LRRC15, C3orf18, CD14, TMEM175, DPYSL5, ITGBL1, CEP120, MAGI3, DRC9, PLXNA4, NSD2, CD300LF, NAA38, PCNT, BPGM, BCL7C, ZNF264, CEP44, MC1R, KXD1, IFI27L1, IRAG1,
DCDC2, MTTP, NEK8, DBH, MELTF, CCDC28B, PCDHGA11, MUC5B, AP3S1, KLRG2, MEX3C, ABLIM1, ATP5MC2, TACSTD2, RIMKLA, CACNA1B, UGT1A9, TTC7B, RASSF3, ZC3HAV1, GHR, LRRC56, UNK, TMEM44, CASK,
DMRTB1, EXOC2, NEO1, NEURL1, HECTD3, GJA4, FSBP, TDP2, FBXO4, MSR1, STK25, NTM, RNF11, SLC12A6, NEU4, SLC9D1, EDEM1, FOLR1, KDM5B, CCL1, FUT5, SHISA6, CXCL11, NXNL1, RGL1,
MATR3, MACIR, ATPSCKMT, COL1A1, WIPI1, TMEM263, AK3, ABRAXAS2, DSCAM, APOA4, CLIC5, RAB30, KRT83, HTR5A, H3C1, CCDC43, ZNF30, CLDN2, YIPF5, LIG4, BZW2, CXCL2, GLUD2, GAP43, ASPNAT,
KIF5A, DLL4, VWA5B2, RFLNA, FLT4, DPYSL2, MDM4, FOXP3, CTSG, ADGRA1, TMEM170A, CCBE1, GDF15, HK3, CFAP97, ODF1, HHIP, GYG2, NAA30, ZNF747, MMP13, ITGB4, FUT4, MFSD2A, ZNF17,
ADPRHL1, NEURL1B, KHSRP, SPTA1, ABCC9, C18orf63, LRRTM3, CLEC10A, ANAPC7, ATXN7L3B, SV2B, CELSR1, MAP4K2, EXOC4, HMX2, LYPD3, ENTPD8, SPATC1, EVX2, ZNF250, HDAC10, DCLRE1A, ZYG11B, PER2, RSPO3,
ALG10, SPATA33, CX3CR1, FRMPD4, BRICD5, TGFB2, GNG4, NIPAL4, CALML6, C1QTNF8, TMEM89, ANKRD6, CD200R1L, FSCN1, TBC1D10B, KCNIP1, KRT85, DHTKD1, PPP1R35, TMEM239, PRSS37, MSRB2, SACK1C, CITED4, LRP4,
ATG9A, KRTAP13-4, SMIM7, ALPK1, OPCML, CYB561, C2orf42, FAM43A, PTPRCAP, MPP4, CCR2, POLR2M, PALB2, ASXL3, ZDHHC19, PDYN, NID2, TBC1D1, DMRTA2, BNIP3, LGALS12, KDM4E, ENTPD2, CNIH3, MUCL1,
DCP2, TUBA1A, NUDT5, PRODH, CRH, C1orf74, EED, GNB3, CEP350, PIDD1, EHD1, CRIPT, PAG1, TYMP, ZZZ3, TCHP, EFHC2, GRIK2, EFNA3, PTGER2, NXPH3, AVPR1A, UBE3C, LHX5, DMRT3,
MMP14, PLEKHF1, MYL2, CCDC47, HEATR3, GBX1, C16orf90, PADI3, CBX8, BEND3, CLCN4, MMP24, TRIM10, BEST4, C1QTNF5, STING1, FGD2, ZNF684, POTED, CHAMP1, ESYT2, USP18, C1orf210, CISH, VCF2,
TSPAN32, LEFTY1, PPP2R5B, MAPK3, ELL2, C4orf46, FIGLA, HSD3B2, CHID1, TBC1D9B, TMEM139, TSPYL4, CNTN1, DSG1, CC2D2B, OXNAD1, LAGE3, ZSWIM4, FAM163B, PTMS, MRFAP1L1, KYAT3, KRTAP21-2, ANK2, SRL,
SNX11, QTGAL, SNRPA, TMEM59, PICALM, MROH2B, OXER1, CEP152, GNG7, ANKMY1, PHKG2, DNAAF5, KRTAP11-1, COL23A1, H2BC1, PDS5A, ZNF599, ZNHIT1, MSH3, CDKN2B, LRRC42, CHFR, UBTD1, DMAC2L, EVC2,
CLDN10, WFDC8, PARP1, DRC1, KEAP1, METAP1D, ELF2, IL3, GTSE1, PDZD7, NDUFB5, GOLT1B, ASB11, KCNN2, AACS, ZW10, BPIFB1, SLC16A1, PDE8B, HSF5, CASZ1, FOXF2, SPMAP1, THBS4, KDM1A,
UNKL, RSRC2, GNG10, H3C7, TEDC1, ELOVL7, TRIM42, MEIS3, RGS19, KCNF1, UBE2R2, G0S2, ZSWIM2, SPATC1L, RFXANK, HSD17B3, CBY3, PROKR2, MMRN1, CLU, ARHGAP23, MORF4L1, TMEM207, ABCA13, SLC38A9,
CTTNBP2NL, ZNF324B, HLA-DQB2, MTSS2, CORO1B, DIO1, PARVG, THTPA, ANKRD11, RBSN, ZSCAN18, TNPO2, MAP1S, STARD4, ARHGAP39, INSYN2B, RIPK3, CDS2, DPPA5, GRM5, TMCO5A, MYO3A, ZNF473, CHIT1, ABHD13,
NAGK, CNEP1R1, PDLIM7, SRRM4, CCR6, NPAS3, NDUFAF4, TUBD1, KIAA1549, EBF4, DPH7, SCYL3, ECSIT, IL9R, C12orf57, STPG1, PTGDS, LMTK1, CC2D1A, VPS45, DPH6, MVP, PSPC1, MKRN3, DNAI2,
ZDHHC5, LHX6, GALR3, GRM8, TTBK2, CHMP4A, SMIM1, RALGAPA1, VEGFB, SNX21, NAGA, BEX2, NXN, NSG2, E2F5, FAM180A, RNF223, RAB20, CENPF, CEPT1, LEP, CACNG5, NEDD4, CCNE1, TBC1D30,
MAGEB4, SCAMP2, ATG5, KRTAP17-1, RBFA, SNAP29, SLC37A3, ZSWIM5, RBM7, FUBP1, FNDC1, CDCA3, ST3GAL5, EXOC8, MAGEA10, CLEC4M

Link: https://depmap.org/portal/cell_line/ACH-002283
